# Kelch repeat type 1

Organism: Homo sapiens
Source: Harmonizome dataset InterPro Predicted Protein Domain Annotations
Set type: protein domain
Association: protein-protein domain associations by sequence similarity to domain signatures
Measurement: association by computational motif search

Genes (60):
- KLHL2 (kelch like family member 2)
- KLHL4 (kelch like family member 4)
- KLHL11 (kelch like family member 11)
- RABEPK (Rab9 effector protein with kelch motifs)
- KLHL3 (kelch like family member 3)
- KLHL21 (kelch like family member 21)
- KLHDC7A (kelch domain containing 7A)
- KEAP1 (kelch like ECH associated protein 1)
- KLHL15 (kelch like family member 15)
- KLHL34 (kelch like family member 34)
- KLHL38 (kelch like family member 38)
- CCIN (calicin)
- KLHL35 (kelch like family member 35)
- LZTR1 (leucine zipper like post translational regulator 1)
- KLHL24 (kelch like family member 24)
- KBTBD13 (kelch repeat and BTB domain containing 13)
- KLHL40 (kelch like family member 40)
- KLHL5 (kelch like family member 5)
- KBTBD2 (kelch repeat and BTB domain containing 2)
- KLHL29 (kelch like family member 29)
- KBTBD3 (kelch repeat and BTB domain containing 3)
- KLHL33 (kelch like family member 33)
- KLHL27 (kelch like family member 27)
- KLHL30 (kelch like family member 30)
- KLHL36 (kelch like family member 36)
- ATRN (attractin)
- KLHDC8A (kelch domain containing 8A)
- KLHL41 (kelch like family member 41)
- KLHL31 (kelch like family member 31)
- KBTBD11 (kelch repeat and BTB domain containing 11)
- ENC1 (ectodermal-neural cortex 1)
- KLHL12 (kelch like family member 12)
- KLHL20 (kelch like family member 20)
- KBTBD8 (kelch repeat and BTB domain containing 8)
- HCFC1 (host cell factor C1)
- KLHDC8B (kelch domain containing 8B)
- KBTBD7 (kelch repeat and BTB domain containing 7)
- KLHL6 (kelch like family member 6)
- PHOSPHO2-KLHL23 (PHOSPHO2-KLHL23 readthrough)
- KLHL9 (kelch like family member 9)
- KLHL28 (kelch like family member 28)
- KLHL1 (kelch like family member 1)
- KLHL26 (kelch like family member 26)
- KLHL32 (kelch like family member 32)
- KLHL13 (kelch like family member 13)
- KLHL17 (kelch like family member 17)
- KLHL8 (kelch like family member 8)
- KLHL22 (kelch like family member 22)
- KBTBD6 (kelch repeat and BTB domain containing 6)
- KLHL7 (kelch like family member 7)
- KLHL25 (kelch like family member 25)
- KLHL10 (kelch like family member 10)
- IVNS1ABP (influenza virus NS1A binding protein)
- GAN (gigaxonin)
- KLHL42 (kelch like family member 42)
- KBTBD12 (kelch repeat and BTB domain containing 12)
- KLHDC7B (kelch domain containing 7B)
- KLHL14 (kelch like family member 14)
- KLHL18 (kelch like family member 18)
- KLHDC10 (kelch domain containing 10)

Link: https://www.ebi.ac.uk/interpro/entry/IPR006652
